Organism: Macaca mulatta
Source: Gene Ontology annotations
Aspect: cellular component
Evidence codes: IBA biological aspect of ancestor; IEA electronic annotation

Genes annotated directly (4):
- EP400 (E1A binding protein p400): part of, IBA; IEA
- RUVBL1 (RuvB like AAA ATPase 1): part of, IBA; IEA
- ACTR6 (actin related protein 6): part of, IEA; IBA
- SRCAP (Snf2 related CREBBP activator protein): part of, IEA; IBA

Genes annotated directly: part of, IEA (5):
RUVBL2 ANP32E ING3 BRD8 KAT5

Genes annotated directly: part of, IBA (4):
- CFDP1 (craniofacial development protein 1)
- ZNHIT1 (zinc finger HIT-type containing 1)
- DMAP1 (DNA methyltransferase 1 associated protein 1)
- VPS72 (vacuolar protein sorting 72 homolog)

GO term: Swr1 complex
A multisubunit protein complex that is involved in chromatin remodeling. It is required for the incorporation of the histone variant H2AZ into chromatin. In S. cerevisiae, the complex contains Swr1p, a Swi2/Snf2-related ATPase, and 12 additional subunits.
Identifier: GO:0000812
Synonyms: SWR-C
Parent terms: is a histone deacetylase complex; is a INO80-type complex; part of nuclear chromosome
